Organism: Macaca mulatta
Source: Gene Ontology annotations
Aspect: biological process
Evidence codes: IBA biological aspect of ancestor

Genes annotated directly (2):
- LOC719317 (cytochrome P450 4F2): involved in, IBA
- CYP4F8 (cytochrome P450 family 4 subfamily F member 8): involved in, IBA

GO term: phylloquinone catabolic process
The chemical reactions and pathways resulting in the breakdown of phylloquinone, vitamin K1, a quinone-derived compound synthesized by green plants.
Identifier: GO:0042376
Synonyms: phylloquinone breakdown; phylloquinone catabolism; phylloquinone degradation; phytomenadione catabolic process; phytomenadione catabolism; phytonadione catabolic process
Parent terms: is a vitamin K catabolic process
